microRNA set: Cleavage of the damaged pyrimidine
Species: Homo sapiens
Database: miEAA, miRPathDB Reactome mature

microRNAs (31):
- hsa-miR-652-3p
- hsa-miR-4507
- hsa-miR-760
- hsa-miR-34a-5p
- hsa-miR-1293
- hsa-miR-6756-5p
- hsa-miR-6822-3p
- hsa-miR-6839-3p
- hsa-miR-1238-5p
- hsa-miR-629-5p
- hsa-miR-5004-3p
- hsa-miR-4758-5p
- hsa-miR-3935
- hsa-miR-6745
- hsa-miR-92b-5p
- hsa-miR-146a-3p
- hsa-miR-138-5p
- hsa-miR-6802-5p
- hsa-miR-8057
- hsa-miR-4483
- hsa-miR-1287-5p
- hsa-miR-5693
- hsa-miR-3940-5p
- hsa-miR-6766-5p
- hsa-miR-4766-5p
- hsa-miR-1276
- hsa-miR-98-5p
- hsa-miR-6748-5p
- hsa-miR-8078
- hsa-miR-296-3p
- hsa-miR-363-5p
